Organism: Candida parapsilosis CDC317
Source: Gene Ontology annotations
Aspect: biological process
Evidence codes: IEA electronic annotation

Genes annotated directly: acts upstream of or within, IEA (4):
CPAR2_101050, HBR3, RPS21B, YST1

Further genes annotated to more specific terms (5):
CPAR2_103500, CPAR2_202100, CPAR2_802420, RPP1, RPS28B

GO term: ribosomal small subunit biogenesis
A cellular process that results in the biosynthesis of constituent macromolecules, assembly, and arrangement of constituent parts of a small ribosomal subunit; includes transport to the sites of protein synthesis.
Identifier: GO:0042274
Synonyms: ribosomal small subunit biogenesis and assembly
Parent terms: is a ribonucleoprotein complex biogenesis; part of ribosome biogenesis
Child terms with annotated genes: ribosomal small subunit assembly (1); maturation of SSU-rRNA (5)
